Disease: spondylometaepiphyseal dysplasia, short limb-hand type
Species: Xenopus laevis
Database: Alliance of Genome Resources disease annotations
Description: A spondyloepimetaphyseal dysplasia characterized by short stature, short limbs and hands, and typical radiological features which include platyspondyly, metaphyseal, and epiphyseal involvement, short tubular bones of the limbs, and abnormal calcification of cartilage that has material basis in homozygous or compound heterozygous mutation in the DDR2 gene on chromosome 1q23.3.
Identifier: DOID:0112196
Synonyms: SMED, Short Limb-Abnormal Calcification Type; SMED, short limb-hand type; SMED-SL; SMED-SL/AC; SMED type 2; SMED Type II
Parent terms: is a autosomal recessive disease; is a spondyloepimetaphyseal dysplasia; is a Dwarfism
Evidence codes: IEA electronic annotation

Associated genes (3):
- ddr2.L (discoidin domain receptor tyrosine kinase 2 L homeolog): implicated via orthology, IEA based on DDR2 (Hsa)
- ddr2.S (discoidin domain receptor tyrosine kinase 2 S homeolog): implicated via orthology, IEA based on DDR2 (Hsa)
- ddr2l.S (discoidin domain receptor tyrosine kinase 2 like S homeolog): implicated via orthology, IEA based on DDR2 (Hsa)
